Organism: Homo sapiens
Source: Harmonizome dataset PFOCR Pathway Figure Associations 2023
Set type: pathway

Genes (9):
- NKX6-1 (NK6 homeobox 1)
- FOXA2 (forkhead box A2)
- LMX1A (LIM homeobox transcription factor 1 alpha)
- LMX1B (LIM homeobox transcription factor 1 beta)
- WNT1 (Wnt family member 1)
- MSX1 (msh homeobox 1)
- SHH (sonic hedgehog signaling molecule)
- OTX2 (orthodenticle homeobox 2)
- PITX3 (paired like homeodomain 3)

Gene set: PMC2788512__F7
Wnt1-lmx1a forms a novel autoregulatory loop and controls midbrain dopaminergic differentiation synergistically with the SHH-FoxA2 pathway. (Pathway Figure Optical Character Recognition, )
Study: PMC2788512
Link: https://pfocr.wikipathways.org/figures/PMC2788512__F7.html
